Organism: Xenopus tropicalis
Source: Alliance of Genome Resources disease annotations
Evidence codes: IEA electronic annotation

Associated genes (42):
- cyp4b1.6 (cytochrome P450 family 4 subfamily B member 1 gene 6): marker via orthology, IEA based on Cyp4a2 (Rno)
- igf1 (insulin like growth factor 1): marker via orthology, IEA based on Igf1 (Rno)
- cyp26a1 (cytochrome P450 family 26 subfamily A member 1): marker via orthology, IEA based on Cyp26a1 (Rno)
- insig2 (insulin induced gene 2): marker via orthology, IEA based on Insig2 (Rno)
- ca2 (carbonic anhydrase 2): marker via orthology, IEA based on Ca2 (Rno)
- cyp2r1 (cytochrome P450 family 2 subfamily R member 1): marker via orthology, IEA based on CYP2R1 (Hsa)
- slc30a2 (solute carrier family 30 member 2): implicated via orthology, IEA based on SLC30A2 (Hsa)
- nsf (N-ethylmaleimide sensitive factor): marker via orthology, IEA based on Nsf (Rno)
- slc4a1 (solute carrier family 4 member 1 (Diego blood group)): marker via orthology, IEA based on Slc4a1 (Rno)
- cbs (cystathionine-beta-synthase): marker via orthology, IEA based on Cbs (Rno)
- slc39a13 (solute carrier family 39 (zinc transporter), member 13): marker via orthology, IEA based on Slc39a13 (Rno)
- XB5850668 (SULT2 family member): marker via orthology, IEA based on Sult2a1 (Rno)
- hamp (hepcidin 1): marker via orthology, IEA based on Hamp (Rno)
- dgat1 (diacylglycerol O-acyltransferase 1): marker via orthology, IEA based on Dgat1 (Rno)
- srebf2 (sterol regulatory element binding transcription factor 2): marker via orthology, IEA based on Srebf2 (Rno)
- retn.3 (resistin, gene 3): marker via orthology, IEA based on Retn (Rno)
- nadsyn1 (NAD synthetase 1): implicated via orthology, IEA based on NADSYN1 (Hsa)
- cyp27b1 (cytochrome P450 family 27 subfamily B member 1): implicated via orthology, IEA based on CYP27B1 (Hsa) | marker via orthology, IEA based on CYP27B1 (Hsa)
- slc30a3 (solute carrier family 30 (zinc transporter), member 3): marker via orthology, IEA based on Slc30a3 (Rno)
- cyp24a1 (cytochrome P450 family 24 subfamily A member 1): marker via orthology, IEA based on CYP24A1 (Hsa), Cyp24a1 (Rno)
- dhcr7 (7-dehydrocholesterol reductase): implicated via orthology, IEA based on DHCR7 (Hsa)
- cyp4b1.5 (cytochrome P450 family 4 subfamily B member 1 gene 5): marker via orthology, IEA based on Cyp4a2 (Rno)
- XB986081 (provisional ortholog of sulfotransferase family 2B member 1): marker via orthology, IEA based on Sult2a1 (Rno)
- agxt (alanine--glyoxylate and serine-- pyruvate aminotransferase): marker via orthology, IEA based on Agxt (Rno)
- vdr (vitamin D receptor): implicated via orthology, IEA based on VDR (Hsa) | marker via orthology, IEA based on VDR (Hsa)
- vcam1 (vascular cell adhesion molecule 1): marker via orthology, IEA based on VCAM1 (Hsa), Vcam1 (Rno)
- gc (group-specific component (vitamin D binding protein)): marker via orthology, IEA based on GC (Hsa) | implicated via orthology, IEA based on GC (Hsa)
- hmgcr (3-hydroxy-3-methylglutaryl-CoA reductase): marker via orthology, IEA based on Hmgcr (Rno)
- mthfr (methylenetetrahydrofolate reductase (NAD(P)H)): marker via orthology, IEA based on Mthfr (Rno)
- ldlr (low density lipoprotein receptor): marker via orthology, IEA based on Ldlr (Rno)
- sult2a1 (sulfotransferase family 2A member 1): marker via orthology, IEA based on Sult2a1 (Rno)
- mtr (5-methyltetrahydrofolate-homocysteine methyltransferase): marker via orthology, IEA based on Mtr (Rno)
- cyp4b1 (cytochrome P450, family 4, subfamily B, polypeptide 1): marker via orthology, IEA based on Cyp4a2 (Rno)
- bglap (bone gamma-carboxyglutamate protein): implicated via orthology, IEA based on Bglap (Rno)
- sod1 (superoxide dismutase 1): marker via orthology, IEA based on Sod1 (Rno)
- insr (insulin receptor): marker via orthology, IEA based on Insr (Rno)
- il6 (interleukin 6): marker via orthology, IEA based on Il6 (Rno)
- cyp4b1.2 (cytochrome P450 family 4 subfamily B member 1): marker via orthology, IEA based on Cyp4a2 (Rno)
- ireb2 (iron responsive element binding protein 2): marker via orthology, IEA based on Ireb2 (Rno)
- nr4a2 (nuclear receptor subfamily 4 group A member 2): marker via orthology, IEA based on Nr4a2 (Rno)
- cyp1a1 (cytochrome P450 family 1 subfamily A member 1): marker via orthology, IEA based on Cyp1a2 (Rno)
- ca14 (carbonic anhydrase 14): marker via orthology, IEA based on Ca14 (Rno)

Further genes annotated to more specific terms (151):
LOC100487812, lmbrd1, LOC116408197, cldn16, mhc1-uba7.5, slc46a1, dnmt3al, azgp1 (provisional), LOC100494295, sod2, slc19a3.2, pon2, lipc, fxyd2, LOC108644500, mbd2, slc34a3, mhc1-uba2.2, mhc1-uba16, mhc1-uba16.3, LOC100489659, ngf, apcs.3, ednra, mhc1-uba12,
g6pd, gria1, mhc1-uba7.6, slc39a4, mhc1-uba13.3, apcs.2, slc19a3.4, egf, f8, ggcx, LOC100494903, LOC116408818, crp.1, cyp3a4, f2, XB5886928, slc40a1, dyrk1a, mtrr, ptgs2, XB990108, fgf23.2, app, LOC101730495, LOC100489587,
slc19a2, cyp19a1, cldn19, baat, LOC100494743, prdx1, kat5, mhc1-uba13, fut2, ahcy, alpi.2, acnat1, cfl1, slc19a3.3, grin2a, LOC100492409, avp, cnnm2, c1qa, hcfc1, cox4i1, slc52a1, mr1l, slc11a1, f12,
mhc1-uba7.2, tnf, crp.2, mhc1-uba16.2, gpx3, f10, mhc1-uda, slc11a2, mhc1-uba6, fn1, MGC108147, mhc1-uba14, LOC100490728, LOC100489252, gsr, ece1, atp7a, mhc1-uba4, tf, atp1a2, LOC108644479, LOC101733882, btg1, LOC100490829, LOC100497738,
LOC100497423, mhc1-uca, alpl, itga2, mmadhc, fgf23, fgf2, atp1a1, LOC100489750, LOC100497580, phex, LOC100497260, slc19a1, fam20c, pomc, rragd, mhc1-uba1.2, LOC100496940, fos, bche, LOC100497569, alb, cth, mhc1-uba15, mhc1-uba13.4,
mhc1-uaa, trpm6, clcn5, osgep, mmachc, fut1, mhc1-uba13.2, mhc1-uba7.3, grin2b, gpx1, LOC100494645, cst8, apoe, thap11, XB5810166, alpi, mhc1-uba5, mhc1-uba7.4, dnmt1, LOC100487769, cblif, XB5728872, cd40lg, qprt, tcn2,
calr

Disease: nutritional deficiency disease
A nutrition disease that is characterized by deficiency of a nutritional element, such as a vitamin, mineral, carbohydrate, protein, fat, or general energy content.
Identifier: DOID:5113
Synonyms: deficiency disease; deficiency diseases
Parent terms: is a Malnutrition
Child terms with annotated genes: Keshan disease (2); primary hypomagnesemia (8); iron deficiency anemia (63); protein-energy malnutrition (5); riboflavin deficiency (1); Zinc Deficiency (1); Avitaminosis (88); Protein Deficiency (5)
